GO term: 4-amino-4-deoxy-L-arabinose transferase activity
Species: Escherichia coli K-12
Database: Gene Ontology annotations
Description: Catalysis of the reaction: (Kdo)2-lipid A + 2 4-amino-4-deoxy-alpha-L-arabinopyranosyl di-trans,poly-cis-undecaprenyl phosphate = (beta-L-Ara4N)2-(KDO)2-lipid A + 2 ditrans,polycis-undecaprenyl phosphate.
Identifier: GO:0103015
Parent terms: is a pentosyltransferase activity
Aspect: molecular function
Evidence codes: IEA electronic annotation

Genes annotated directly (1):
- arnT (lipid IVA 4-amino-4-deoxy-L-arabinosyltransferase): enables, IEA
